Organism: Homo sapiens
Source: miEAA, GO Annotations indirect mature

microRNAs (19):
- hsa-miR-1292-3p
- hsa-miR-1471
- hsa-miR-147a
- hsa-miR-1913
- hsa-miR-223-5p
- hsa-miR-297
- hsa-miR-324-3p
- hsa-miR-335-5p
- hsa-miR-4313
- hsa-miR-4781-3p
- hsa-miR-548az-5p
- hsa-miR-548t-5p
- hsa-miR-567
- hsa-miR-595
- hsa-miR-6818-5p
- hsa-miR-6867-5p
- hsa-miR-6882-3p
- hsa-miR-6887-3p
- hsa-miR-7108-3p

microRNA set: positive regulation of sclerotome development (GO:0061189)
